BL1356 (TAF15)
Homo sapiens, Harmonizome dataset NURSA Protein Complexes

Set type: protein complex
Association: protein-protein complex associations by identification of protein in complex recovered using IP-MS
Measurement: protein complex by immuno-precipitation followed by mass spectrometry

Genes (72):
TOP2A, CPD, CUEDC2, RUVBL2, C4B, FAT2, TUBA3E, CHD1, ACTG2, RPL3, NPM1, HSPA8, BAG6, SF3B1, RUVBL1, EXOSC9, OSBPL9, DDX20, LMNA, HECTD3, EXOSC6, HSPA5, TARDBP, RFC4, FLNA,
GET4, TMPO, ACTG1, MYH9, DCD, HSPA1B, FHL3, DLST, MUC3A, PGK2, GAPDH, NUMA1, HSPA6, TAF15, SNRPA1, UBA52, NUCLEOLIN, NRIP1, LYZ, HSP90AB1, MKI67, RPL13A, EEF1G, LCN1, HNRNPU,
NAT10, MON2, CDK4, SF3A1, PRPF19, OGDH, OSBPL11, RPLP0, FUS, LARS1, TUBB, HSPA2, OSBPL10, GEMIN5, PBRM1, CASD1, MATR3, RPS3, DDX17, XRCC6, TUBB2A, TUBB6
